# regulation of postsynaptic density assembly

Organism: Gallus gallus
Source: Gene Ontology annotations
Aspect: biological process
Evidence codes: IBA biological aspect of ancestor; IEA electronic annotation

Any process that modulates the frequency, rate or extent of postsynaptic density assembly, the aggregation, arrangement and bonding together of a set of components to form a postsynaptic density.

Genes annotated directly (1):
- CASKIN1 (CASK interacting protein 1): involved in, IBA; IEA

Genes annotated directly: involved in, IEA (6):
- GRID2 (glutamate ionotropic receptor delta type subunit 2)
- PTPRS (protein tyrosine phosphatase, receptor type S)
- PTK2B (protein tyrosine kinase 2 beta)
- IL1RAP (interleukin 1 receptor accessory protein)
- CBLN1 (cerebellin 1 precursor)
- PRICKLE1 (prickle planar cell polarity protein 1)

Identifier: GO:0099151
Parent terms: is a regulation of postsynaptic specialization assembly; is a regulation of excitatory synapse assembly; is a regulation of postsynaptic density organization
Regulates: regulates postsynaptic density assembly
